proton export across plasma membrane
Candida albicans SC5314, Gene Ontology annotations

The directed movement of hydrogen ions (protons) from inside a cell, across the plasma membrane and into the extracellular region.

Identifier: GO:0120029
Synonyms: hydrogen ion export across plasma membrane
Parent terms: is a export across plasma membrane; is a proton transmembrane transport
Aspect: biological process
Evidence codes: IEA electronic annotation

Genes annotated directly (2):
- CNH1 (Cnh1p): acts upstream of or within, IEA
- PMA1 (H(+)-exporting P2-type ATPase): acts upstream of or within, IEA
